oligopeptide transmembrane transport
Arabidopsis thaliana, Gene Ontology annotations

The process in which an oligopeptide is transported across a membrane. Oligopeptides are molecules that contain a small number (2 to 20) of amino-acid residues connected by peptide linkages.

Identifier: GO:0035672
Synonyms: oligopeptide membrane transport
Parent terms: is a oligopeptide transport; is a transmembrane transport
Child terms with annotated genes: dipeptide transmembrane transport (17); tripeptide transmembrane transport (1); oligopeptide export from mitochondrion (1)
Aspect: biological process
Evidence codes: IEA electronic annotation

Genes annotated directly: involved in, IEA (19):
- AT5G45450 (Oligopeptide transporter OPT superfamily protein)
- OPT1 (oligopeptide transporter 1)
- OPT2 (oligopeptide transporter 2)
- OPT3 (oligopeptide transporter)
- OPT4 (oligopeptide transporter 4)
- OPT5 (oligopeptide transporter 5)
- OPT6 (oligopeptide transporter 1)
- OPT7 (oligopeptide transporter 7)
- OPT8 (oligopeptide transporter 8)
- OPT9 (oligopeptide transporter 9)
- PTR2 (peptide transporter 2)
- YSL1 (YELLOW STRIPE like 1)
- YSL2 (YELLOW STRIPE like 2)
- YSL3 (YELLOW STRIPE like 3)
- YSL4 (YELLOW STRIPE like 4)
- YSL5 (YELLOW STRIPE like 5)
- YSL6 (YELLOW STRIPE like 6)
- YSL7 (YELLOW STRIPE like 7)
- YSL8 (YELLOW STRIPE like 8)

Further genes annotated to more specific terms (18):
AT2G37900 PTR5 AT1G22550 ABCB28 AT5G14940 AT1G72130 PTR3 GGT2 AT1G72120 AT3G53960 AT1G22570 AT1G72140 AT2G40460 PTR1 AT1G72125 AT5G46040 AT1G22540 AT3G54450
